Transcription factor: Zfp266 (zinc finger protein 266)
Species: Mus musculus
Database: DoRothEA, low-confidence levels D and E
Confidence scale: A (highest, curated) to E (lowest, predicted from motifs or co-expression)

Confidence E, positive mode of regulation (102):
Akap8l, Anapc2, Ankmy1, Ankra2, Ankzf1, Arglu1, Armcx4, Bdh2, Bivm, Brf1, Ccnl2, Cep95, Cirbp, Clec2d, Clec2e, Clec2g, Clec2h, Clec2i, Clk4, Crebzf, Cwc25, Dcaf8, Dcun1d2, Ddx39b, Ercc5,
Exosc8, Fam229a, Fam76b, Fnbp4, Gigyf1, Gpatch1, Gtf2ird2, Hgsnat, Hps4, Hspbap1, Ikbkb, Ist1, Kansl3, Khdc4, Lmbr1l, Luc7l, Luc7l2, Luc7l3, Ly6g5b, Man2c1, Mau2, Mbtd1, Mettl22, Mfsd8, Mterf2,
Nasp, Nisch, Nit2, Nktr, Npepl1, Nr2c1, Nsmce4a, Nup43, Ovgp1, Pan3, Parp6, Pcbp1, Pdia6, Pick1, Pigg, Pigl, Pip4p1, Ppox, Qrich1, Rbm25, Rbm39, Rbm5, Rxrb, Setdb1, Sf3b1,
Sfswap, Sin3b, Snx15, Spg7, Spsb3, Srsf11, Srsf5, Strada, Sun1, Taf11, Tbrg1, Tcf25, Tent2, Thoc1, Tia1, Tsc1, Ttc21a, Ttc32, Ttll3, U2af1l4, Upf3a, Wdr91, Yju2b, Zfp11, Zfp523,
Zfp61, Zmym2
